Organism: Xenopus tropicalis
Source: Alliance of Genome Resources disease annotations
Evidence codes: IEA electronic annotation

Associated genes (2):
- gpr68 (G protein-coupled receptor 68): implicated via orthology, IEA based on GPR68 (Hsa)
- LOC101733637 (ovarian cancer G-protein coupled receptor 1): implicated via orthology, IEA based on GPR68 (Hsa)

Disease: amelogenesis imperfecta type 2A6
An amelogenesis imperfecta that is characterized by enamel of normal thickness that is hypomineralized and has a mottled appearance and that has material basis in homozygous mutation in the G protein-coupled receptor-68 (GPR68) on chromosome 14q32.
Identifier: DOID:0080960
Synonyms: AI2A6; Amelogenesis Imperfecta Hypomaturation Type, 2A6; Amelogenesis Imperfecta, Hypomaturation Type, IIA6
Parent terms: is a autosomal recessive disease; is a Amelogenesis Imperfecta Hypomaturation Type
